GBX2 (gastrulation brain homeobox 2)
Homo sapiens, ChEA3 tissue library, skin

Content: genes co-expressed with the factor in samples of this tissue

Co-expressed genes (300):
POU3F4, POU3F2, SOX1, PRTG, DPYSL5, CTNND2, EN2, KLHDC8A, CRB2, LRRC55, CNTFR, RFX4, SEMA5B, SOX3, APC2, CPNE4, NCAN, HNRNPUP1, EFCC1, NES, RP11-216N14.5, IGDCC3, SMOC1, CELF3, TMEM151B,
ILDR2, PCDH8, LRRC4B, POU3F3, PCDH19, IGFBPL1, TTYH1, ST8SIA2, EPCIP, SPSB4, CNPY1, DCC, NEUROG2, TRAPPC13P1, PEG10, DPYSL4, NKAIN4, TUBA1A, SCRT1, TOX3, GSX1, ST6GALNAC5, CACNG4, BTBD17, KCNC1,
TAAR3P, PLCH1, SOX11, DTX4, PTPRZ1, COL2A1, NXPH1, PREX1, LRRTM3, MACROH2A2, TMEM200C, DBX1, MARCKSL1, BASP1P1, PAX5, RP1-161N10.1, PCDH15, LY6H, BRSK2, CTC-398G3.6, RGMA, CTXN1, TMEM121B, PTPRN2, PTPRD,
KCNQ2, WSCD1, KCNH8, CRMP1, SOX21, GAP43, RHBDL3, CCDC177, GREB1L, SORBS2, CKB, MSI1, RP11-364B14.3, LPL, OR5AK4P, MLC1, APLP1, SEPTIN3, SHD, HMGN2P6, GREB1, FIGNL2, MTTP, GXYLT1P3, MMD2,
MEX3A, FXYD6, CACNG7, TUBB2B, EFNA2, TAGLN3, STMN3, FGFBP3, ZIC1, SNX18P13, ZNF423, PTN, TSPAN11, FREM1, OR5AK2, NRGN, LGI2, UBE2SP1, PNMA2, TSPAN18, MAPK10, CRABP1, HMGN2P3, SLC8A3, NEFM,
HMGN2P15, DCAF12L2, MDK, LRIG1, BSN, ADGRL2, KLHL14, CNIH2, RPRML, LYPD1, NEFL, B4GALNT4, KIF1B, GRM3, GALP, NXPH2, SIPA1L2, NEUROG3, TRIM24, SNRPGP2, ILF3, CNN2P2, SALL2, MAGI1, PATZ1,
ABTB2, TMSB15A, PPM1E, CRISPLD1, TENM3, LMNB1, RP11-96L14.8, PRDM12, ZSCAN1, ASCL1, ZBTB12, MGAT3, SNAI1P1, FABP7, NXF4, ANKRD63, ELFN1, NLGN3, SHC3, MYH10, EN1, SOX8, TTBK1, DCHS1, FOXP4,
PCDHGA3, CBX2, FZD3, SPRY2, ABAT, SLC35F1, CENPV, CYP26A1, RP11-341A11.3, SHISA3, PBX2, RP11-72M10.7, OLIG1, MSI2, NECAB2, OLFM3, RP11-56P9.5, RGS8, NASP, BHLHE23, SFPQ, DOT1L, CADM4, FAM171A2, FYN,
LLGL1, ZNF48, NRP2, TRIM53CP, FOXD4L4, KLHL25, CKS1BP3, EWSR1, IGF2BP1, MED15P8, PSPC1, RP11-1221G12.2, EFNB2, LRRC4, EFNB3, NR5A1, CSPG5, EZH2, SEC14L1, CPLX2, TIMELESS, HIC2, NELL2, TEAD2, SDK2,
MANEAL, CDH2, RP11-424C20.2, GNG4, SMARCA4, MTCL3, SMO, CYTH2, SALL1, SRGAP3, ALKAL2, TCF3, TUBB2A, SMARCB1, RP11-434H6.2, PSD, ISYNA1, CDO1, FAM222A, BCL9, KISS1R, ARK2C, CCNJ, FAM181A, PODXL2,
HS6ST1, PIP5K1B, HIPK2, VANGL2, GNG2, PRR36, SMARCD1, SLC18A3, SNX18P8, CCDC182, STOX2, CNTN6, RP11-403B2.10, UBE2E3, GNRHR2P1, APBA2, CALB1, COTL1, BAALC, MAGEL2, FAT3, ARVCF, MN1, KCNF1, CDH20,
PHF21B, CCDC184, MVB12B, DPF1, FUS, RP11-344E13.1, PLCG1, RCOR2, TUBB3, TRIM49B, FOLH1, DUX4L45, ADGRA1, CCAR2, NKAIN1, DYNLL2, TRIM48, CHD7, HNRNPD, TMEM178A, GRIN2B, MCM2, PLPPR3, AC007326.9, VSX2
